Gene set: Lysinuric protein intolerance
Species: Homo sapiens
Database: Enrichr library Rare Diseases AutoRIF ARCHS4 Predictions
Set type: genes associated with a disease
Resource: https://amp.pharm.mssm.edu/geneshot/

Genes (200):
TEP1, RHOG, NCKAP1L, CDC42SE1, LILRB2, PIK3R5, CTSZ, NCF1C, GAK, SPI1, KLF13, CEBPB, GPSM3, ARHGAP30, MYD88, ZC3H12A, ABCA7, LCP1, GRN, HLA-C, ABTB1, TICAM1, IL6R, PLEKHO2, UNC93B1,
AQP9, FURIN, ARHGAP27, MX2, ACSL1, FPR1, PTAFR, DOCK2, NUCB1, KCNQ1, GRK6, CD4, TBXAS1, GMIP, ADAM8, AP5B1, MAN2B1, LGALS9, IFNGR2, CORO1A, PIK3AP1, LRP10, PLCB2, CD53, STX11,
TMBIM1, VSIR, IL10RA, HCLS1, NLRC5, SELPLG, CCR1, TLR2, SIGLEC9, ARHGAP4, CSF2RB, CCR5, RELB, TAP1, CSK, ARRB2, PARVG, ANXA11, TNFRSF1A, PTPN6, APOBR, ADCY7, EFHD2, HELZ2, LILRB3,
RNF19B, NCF1, ALOX5, SECTM1, MVP, MYO1G, ELF4, LCP2, ABCD1, TNFRSF1B, LYN, TRAPPC14, NINJ1, CYBB, FMNL1, ARHGEF1, SLC7A7, CD14, SLC12A9, STAT6, ITGAX, TLR8, HLA-A, LITAF, SQOR,
GBP2, PARP10, THEMIS2, CTDSP1, ADGRE2, NCF2, TRIM25, CYTH4, VASP, MGAT1, ZDHHC18, NCF1B, ARPC1B, AOAH, TGFB1, DOK3, CD68, ADGRE5, ANPEP, ARAP1, PILRA, HLA-B, RXRA, EMILIN2, PLBD1,
SIPA1, EHD1, TNIP1, TOM1, NCF4, IRF9, EHBP1L1, STXBP2, CTSS, MYO9B, OSCAR, CYTH1, NFAM1, STK40, TYK2, NFKB2, ADA2, WIPF1, LRCH4, TYROBP, EVI2B, SBNO2, HCK, SMAP2, FCGRT,
NBEAL2, SH3BP1, LAPTM5, ARHGAP45, CASP5, PPM1M, GRK2, IRF1, LILRB1, LSP1, CHST15, NOD2, LRRC25, HLA-E, TYMP, DHX58, IL17RA, WAS, CD300LB, MPEG1, C5AR1, ELL, BCL3, RIN3, TNFAIP2,
SUN2, RASSF5, HK3, FGR, NPL, PARP12, SHKBP1, GNAI2, PPP1R18, TMEM127, DNM2, MYO1F, MAPKAPK2, SLC15A3, NADK, SIGLEC1, FERMT3, RPS6KA1, LILRA6, PRKCD, SLC43A2, TCIRG1, OGFR, TNFRSF14, CYBA
